microRNA set: MH2 domain binding (GO:0035500)
Species: Rattus norvegicus
Database: miEAA, GO Annotations indirect mature

microRNAs (1):
rno-let-7d-3p
